# ZNF117 (zinc finger protein 117)

Organism: Homo sapiens
Source: ChEA3, Enrichr query co-occurrence library
Content: the 300 genes that most often appear with the factor in gene lists submitted for enrichment analysis

Co-occurring genes (296):
EGR1 NCOA3 TXNIP ZNF91 ZNF107 ZNF493 TP53INP1 PXDN SOX4 PCDHB16 DDR2 HOOK2 ARHGAP42 ARRDC3 ARRDC4 AURKB KLHL24 SLC7A11 ITGB8 SAMD9 ZNF83 GPNMB VCAN BAZ2B SESN3
DDIT4 FOS SLFN5 SMIM29 CADPS2 CPA4 CXCL10 ZNF43 PRKCSH SYTL2 ARID5B IFI44L ATOSA RFX3 THBS1 GLIPR1 CYP1B1 BHLHE40 AHR ABCA1 NREP GDF15 FN1 COLEC11 FGFR1
MAN1A1 SERPINB8 PCMTD1 SYNE2 PBX1 CREB5 PDE4DIP JUN C3 CDKN1A IGFBP3 MALAT1 TET2 PNISR FADS1 METAP2 GASK1B DLEC1 DPYSL2 LTBP1 LCOR CFLAR BCL6 GOLGA8A ARL4C
WSB1 ZNF608 TRPS1 HHAT ZNF253 CELSR1 SATB1 ITPR2 CREBRF GBP1 AHSA2P TRIM22 TNFSF10 ZNF254 GBP2 NEAT1 CXCL8 DST SAMD9L PLK2 LRIG1 PAG1 GBP3 SIPA1L2 DUSP5
TUBA1A ANXA1 HOOK1 TAGLN PIGU PGM2L1 CFH MELTF CCNG2 RHOBTB3 PDPK1 DUSP4 EDN1 NEURL1 IFI44 ZNF292 ANKRD36 LYST HMOX1 ANTXR1 PEG10 MLF2 SORL1 ANK3 MEGF6
PIK3R1 TMT1A FZD9 TPM1 SLC40A1 VAV3 DAAM1 SKIL KRCC1 ZNF680 FAT1 SGK1 RHOB NEDD9 IL6ST TCF7L2 BTG2 AHNAK RIGI ACSL1 LPP IFIT1 IFI16 FANCA PLPPR3
CXCR4 FMO4 PBXIP1 ZNF681 LOXL2 NFIB PDK4 MEST SOX9 ZNF138 BMF RESF1 KLF4 XAF1 RSRP1 NIBAN1 FSTL1 GRAMD1C DDX60L NABP1 ID3 SEMA3C FGD6 CCDC88A CPEB4
LMO7 SERPINE2 DMTF1 BIRC3 COL5A1 NBEA IGFBP7 C1D CLU ATF3 SELENOP ZNF708 SERPINI1 CD44 PDE5A TGFBR3 INSIG1 TENT5A MBNL2 GATD3 ZNF429 CYBRD1 ITGA6 RORA IQGAP2
NFIA AQP3 CDK6 DUSP6 FBXO32 NFKBIZ BRWD1 ITGAV CITED2 COL1A1 MYLK CCN2 FRY IGF2BP3 SLC38A1 VPS13A CEMIP2 ID1 MATN2 PMAIP1 SLC2A3 CPAMD8 NKTR SPARC DOCK4
ZBTB20 ADD3 IFIT3 MAP1B ZNF273 ITM2C PTGS2 CALD1 ADM LUC7L3 KCTD12 QPCT H2BC21 DDX60 MYLIP ZNF92 BCL2L11 PNRC1 HIP1 DRAM1 HDAC9 NDRG1 VEGFA IFI6 FBN1
KDM7A PSD3 ATRX XK EPAS1 RNF213 AKR1C3 TGFB2 IGFBP5 ZC3H6 OAS2 PRSS23 PGF CTSB RGS2 CA2 MTUS1 ZNF711 ZMAT1 CD24 PHLDA1 CYRIA LAMP3 MAP3K8 ZNF302
C1R NCF2 ANTXR2 POLR1G RHOU TNFAIP3 DEPP1 VIM NEBL FAT4 TRIM2 IGF1R NUCB2 TGFBI AKAP9 NFAT5 UTRN KITLG ID2 LTBP3 H2AC6
